# response to peptide hormone

Organism: Rattus norvegicus
Source: Gene Ontology annotations
Aspect: biological process
Further genes annotated only to more specific terms: 502
Evidence codes: IBA biological aspect of ancestor; IDA direct assay; IEA electronic annotation; IEP expression pattern; IMP mutant phenotype; ISO sequence orthology

Any process that results in a change in state or activity of a cell or an organism (in terms of movement, secretion, enzyme production, gene expression, etc.) as a result of a peptide hormone stimulus. A peptide hormone is any of a class of peptides that are secreted into the blood stream and have endocrine functions in living animals.

Genes annotated directly (128):
- Aldob (aldolase, fructose-bisphosphate B): involved in, IDA PMID:10775441
- Anxa1 (annexin A1): involved in, IEP PMID:8828496
- Apoc3 (apolipoprotein C3): involved in, IDA PMID:8429259
- Areg (amphiregulin): involved in, IEP PMID:16088955
- Arg1 (arginase 1): involved in, IEP PMID:19386725
- Asl (argininosuccinate lyase): involved in, IEP PMID:8387274
- Ass1 (argininosuccinate synthase 1): involved in, IEP PMID:9688877
- Atp2a1 (ATPase sarcoplasmic/endoplasmic reticulum Ca2+ transporting 1): involved in, IDA PMID:9295312
- Bcl2 (BCL2, apoptosis regulator): involved in, IEP PMID:15686664
- Bcl2l1 (Bcl2-like 1): involved in, IEP PMID:17728251
- Birc5 (baculoviral IAP repeat-containing 5): involved in, IEP PMID:17112829
- Bmp7 (bone morphogenetic protein 7): involved in, IEP PMID:15728789
- Braf (B-Raf proto-oncogene, serine/threonine kinase): involved in, IMP PMID:19720729
- Bsg (basigin): involved in, IEP PMID:14607782
- Btg1 (BTG anti-proliferation factor 1): involved in, IEP PMID:7588335
- Btg2 (BTG anti-proliferation factor 2): involved in, IEP PMID:8263025
- Ccn2 (cellular communication network factor 2): involved in, IEP PMID:19667256
- Ccnd2 (cyclin D2): involved in, IEP PMID:14691013
- Ccnd3 (cyclin D3): involved in, IMP PMID:14576819
- Cd55 (CD55 molecule (Cromer blood group)): involved in, IEP PMID:16079256
- Cdkn1b (cyclin-dependent kinase inhibitor 1B): involved in, IEP PMID:18496635
- Cftr (CF transmembrane conductance regulator): involved in, IEP PMID:16614390
- Col1a1 (collagen type I alpha 1 chain): involved in, IEP PMID:10679825
- Cox5b (cytochrome c oxidase subunit 5B): involved in, IEP PMID:12881229
- Crygd (crystallin, gamma D): involved in, IEP PMID:8575616
- Ctrb1 (chymotrypsinogen B1): involved in, IEP PMID:2468294
- Ctsb (cathepsin B): involved in, IEP PMID:18676994
- Cxcl12 (C-X-C motif chemokine ligand 12): involved in, IEP PMID:19294511
- Cyp11a1 (cytochrome P450, family 11, subfamily a, polypeptide 1): involved in, IEP PMID:18609294
- Cyp11b2 (cytochrome P450, family 11, subfamily b, polypeptide 2): involved in, IEP PMID:18252953
- Cyp11b3 (cytochrome P450, family 11, subfamily b, polypeptide 3): involved in, IEP PMID:7829497
- Cyp27b1 (cytochrome P450, family 27, subfamily b, polypeptide 1): involved in, IEP PMID:10393981; IEP PMID:17223550
- Cyp2c7 (cytochrome P450, family 2, subfamily c, polypeptide 7): involved in, IEP PMID:10660124
- Dag1 (dystroglycan 1): involved in, IEP PMID:11416038
- Dbh (dopamine beta-hydroxylase): involved in, IEP PMID:18522866
- Eif2b1 (eukaryotic translation initiation factor 2B subunit alpha): involved in, IDA PMID:8430778
- Eif2b2 (eukaryotic translation initiation factor 2B subunit beta): involved in, IDA PMID:8430778
- Eif2b3 (eukaryotic translation initiation factor 2B subunit gamma): involved in, IDA PMID:8430778
- Eif2b4 (eukaryotic translation initiation factor 2B subunit delta): involved in, IDA PMID:8430778
- Eif2b5 (eukaryotic translation initiation factor 2B subunit epsilon): involved in, IDA PMID:8430778
- Ereg (epiregulin): involved in, IEP PMID:15459120
- Fas (Fas cell surface death receptor): involved in, IEP PMID:16392621
- Fdps (farnesyl diphosphate synthase): involved in, IEP PMID:1917693
- Fosl2 (FOS like 2, AP-1 transcription factor subunit): involved in, IEP PMID:10934195
- Gatm (glycine amidinotransferase): involved in, IDA PMID:8021264
- Gh1 (growth hormone 1): involved in, IEP PMID:19439817
- Ghr (growth hormone receptor): involved in, IEP PMID:15334695
- Gip (gastric inhibitory polypeptide): involved in, IEP PMID:7937351
- Gja1 (gap junction protein, alpha 1): involved in, IEP PMID:12700188
- Gnrh1 (gonadotropin releasing hormone 1): involved in, IEP PMID:7760850
- Gria1 (glutamate ionotropic receptor AMPA type subunit 1): involved in, IEP PMID:20554878
- Gusb (glucuronidase, beta): acts upstream of or within, ISO
- H19 (H19 imprinted maternally expressed transcript): involved in, IEP PMID:15525575
- Hhex (hematopoietically expressed homeobox): involved in, IEP PMID:10871399
- Hmgcs2 (3-hydroxy-3-methylglutaryl-CoA synthase 2): involved in, IEP PMID:12027802
- Il18 (interleukin 18): involved in, IEP PMID:11086064
- Il1b (interleukin 1 beta): involved in, IEP PMID:22956308
- Il6r (interleukin 6 receptor): involved in, IEP PMID:11171594
- Ins1 (insulin 1): involved in, IEP PMID:12167488
- Insig1 (insulin induced gene 1): involved in, IEP PMID:18801905
- Junb (JunB proto-oncogene, AP-1 transcription factor subunit): involved in, IEP PMID:10934195
- Jund (JunD proto-oncogene, AP-1 transcription factor subunit): involved in, IEP PMID:10934195
- Lipc (lipase C, hepatic type): involved in, IEP PMID:16546477
- Lrp5 (LDL receptor related protein 5): involved in, IEP PMID:15962290
- Lrp6 (LDL receptor related protein 6): involved in, IEP PMID:15962290; IEP PMID:18981475
- Lta4h (leukotriene A4 hydrolase): involved in, IEP PMID:10601658
- Lyn (LYN proto-oncogene, Src family tyrosine kinase): involved in, IEP PMID:16713446
- Mas1 (MAS1 proto-oncogene, G protein-coupled receptor): involved in, IEP PMID:19703990
- Met (MET proto-oncogene, receptor tyrosine kinase): involved in, IEP PMID:17412609
- Nefl (neurofilament light chain): involved in, IEP PMID:18157692
- Ngf (nerve growth factor): involved in, IEP PMID:18756821
- Nos1 (nitric oxide synthase 1): involved in, IMP PMID:20181617
- Nos3 (nitric oxide synthase 3): involved in, IEP PMID:17895290
- Nppb (natriuretic peptide B): involved in, IEP PMID:17919123
- Nr0b1 (nuclear receptor subfamily 0, group B, member 1): involved in, IEP PMID:15358680
- Nr4a3 (nuclear receptor subfamily 4, group A, member 3): involved in, IEP PMID:7556683
- Nudc (nuclear distribution C, dynein complex regulator): involved in, IEP PMID:9457053
- Oxt (oxytocin/neurophysin I prepropeptide): involved in, IEP PMID:19246538
- Oxtr (oxytocin receptor): involved in, IEP PMID:12700188; IEP PMID:17537544
- Pcsk1 (proprotein convertase subtilisin/kexin type 1): involved in, IEP PMID:17584972
- Phb1 (prohibitin 1): involved in, IEP PMID:12639934
- Plcb1 (phospholipase C beta 1): involved in, IDA PMID:11377826
- Plcd1 (phospholipase C, delta 1): involved in, IMP PMID:16709602
- Pld1 (phospholipase D1): involved in, IMP PMID:16459925
- Pld2 (phospholipase D2): involved in, IMP PMID:16459925
- Pnlip (pancreatic lipase): involved in, IEP PMID:17010228
- Pnliprp1 (pancreatic lipase-related protein 1): involved in, IEP PMID:17010228
- Pnliprp2 (pancreatic lipase related protein 2): involved in, IEP PMID:17010228
- Pnmt (phenylethanolamine-N-methyltransferase): involved in, IEP PMID:15380299
- Prkca (protein kinase C, alpha): involved in, IEP PMID:17640386
- Prkci (protein kinase C, iota): involved in, IDA PMID:15649420
- Prlh (prolactin releasing hormone): acts upstream of or within, ISO | involved in, IBA
- Prss8 (serine protease 8): involved in, IEP PMID:16528252
- Reg3b (regenerating family member 3 beta): involved in, IEP PMID:7720628; IBA
- Rnf40 (ring finger protein 40): involved in, IEP PMID:21734099
- Rps6kb1 (ribosomal protein S6 kinase B1): involved in, IEP PMID:12668683
- Serpina3n (serpin family A member 3N): acts upstream of or within, ISO
- Serpina7 (serpin family A member 7): involved in, IEP PMID:7964287
- Sfrp4 (secreted frizzled-related protein 4): involved in, IEP PMID:12960062
- Si (sucrase-isomaltase): involved in, IEP PMID:10712262
- Slc2a2 (solute carrier family 2 member 2): involved in, IEP PMID:12095416
- Slc34a1 (solute carrier family 34 member 1): involved in, IEP PMID:15581846
- Slco1b2 (solute carrier organic anion transporter family member 1B2): involved in, IEP PMID:15840840
- Socs1 (suppressor of cytokine signaling 1): involved in, IEP PMID:18325991
- Socs2 (suppressor of cytokine signaling 2): involved in, IEP PMID:11312157
- Socs3 (suppressor of cytokine signaling 3): involved in, IEP PMID:12107179
- Sparc (secreted protein acidic and cysteine rich): involved in, IEP PMID:15779007
- Srd5a2 (steroid 5 alpha-reductase 2): involved in, IDA PMID:12630924
- Srebf1 (sterol regulatory element binding transcription factor 1): involved in, IEP PMID:18801905
- Star (steroidogenic acute regulatory protein): involved in, IEP PMID:18609294
- Stat1 (signal transducer and activator of transcription 1): involved in, IDA PMID:15749807; IBA
- Stat3 (signal transducer and activator of transcription 3): involved in, IEP PMID:17911393; IBA; IEA
- Stat4 (signal transducer and activator of transcription 4): involved in, IDA PMID:15749807; IBA
- Stat5a (signal transducer and activator of transcription 5A): acts upstream of or within, ISO | involved in, IBA
- Stat5b (signal transducer and activator of transcription 5B): involved in, IEP PMID:10224108; IDA PMID:9092792; IBA
- Stc2 (stanniocalcin 2): involved in, IEP PMID:15486227
- Stk11 (serine/threonine kinase 11): involved in, IEP PMID:15494402
- Sts (steroid sulfatase): involved in, IDA PMID:2779233
- Tek (TEK receptor tyrosine kinase): involved in, IEP PMID:15945074
- Tff1 (trefoil factor 1): involved in, IEP PMID:16973727
- Tff3 (trefoil factor 3): involved in, IEP PMID:16973727
- Th (tyrosine hydroxylase): involved in, IEP PMID:21129429
- Timp1 (TIMP metallopeptidase inhibitor 1): involved in, IEP PMID:1327205
- Timp4 (TIMP metallopeptidase inhibitor 4): involved in, IEP PMID:17707437
- Trim24 (tripartite motif-containing 24): involved in, IEP PMID:17412818
- Trpv1 (transient receptor potential cation channel, subfamily V, member 1): involved in, IEP PMID:16885226
- Ugt1a6a (UDP glucuronosyltransferase family 1 member A6a): involved in, IEP PMID:11408524
- Uhrf1 (ubiquitin-like with PHD and ring finger domains 1): involved in, IEP PMID:21734099

Genes annotated directly: involved in, IBA (4):
Reg3a, Stat6, Reg3g, Reg1a

Identifier: GO:0043434
Synonyms: response to peptide hormone stimulus; response to polypeptide hormone stimulus
Parent terms: is a response to hormone; is a response to nitrogen compound; is a response to oxygen-containing compound
Child terms with annotated genes: response to insulin (330); response to glucagon (34); response to luteinizing hormone (14); response to corticotropin-releasing hormone (6); response to growth hormone (52); response to cholecystokinin (3); cellular response to peptide hormone stimulus (385); response to gonadotropin-releasing hormone (10); response to vasopressin (8); response to thyrotropin-releasing hormone (5); response to prolactin (13); response to melanocyte-stimulating hormone (4); response to angiotensin (79); response to endothelin (27); response to gastrin (1)
